# deoxyribonuclease II activity

Organism: Xenopus tropicalis
Source: Gene Ontology annotations
Aspect: molecular function
Evidence codes: IBA biological aspect of ancestor; IEA electronic annotation

Catalysis of the endonucleolytic cleavage of DNA to nucleoside 3'-phosphates and 3'-phosphooligonucleotide end-products.

Genes annotated directly (2):
- dnase2b (deoxyribonuclease II beta): enables, IEA; IBA
- dnase2 (deoxyribonuclease II, lysosomal): enables, IEA; IBA

Identifier: GO:0004531
Parent terms: is a DNA endonuclease activity, producing 3'-phosphomonoesters
